utilization of carbon source: absent (glycerol)
Saccharomyces cerevisiae S288C, Saccharomyces Genome Database phenotype annotations

Parent terms: is a utilization of carbon source: absent

Genes whose perturbation gives this phenotype (43):
- CRM1 (exportin CRM1): conditional, classical genetics, permissive temperature (27°C) PMID:31372715
- ATP14 (F1F0 ATP synthase subunit h): null, large-scale survey PMID:17989363
- MDJ1 (Mdj1p): null, large-scale survey PMID:17989363
- MRPL49 (mitochondrial 54S ribosomal protein bL21m MRPL49): null, classical genetics PMID:11780787
- MMM1 (ERMES complex subunit MMM1): null, large-scale survey PMID:17989363
- MRPS12 (mitochondrial 37S ribosomal protein uS12m MRPS12): null, classical genetics PMID:11780787
- MMF1 (isoleucine biosynthesis protein MMF1): null, large-scale survey PMID:17989363
- GSP1 (Ran GTPase GSP1): conditional, classical genetics, permissive temperature (27°C) PMID:31372715; reduction of function, classical genetics PMID:31372715
- HEM4 (uroporphyrinogen-III synthase HEM4): null, classical genetics PMID:18042043
- HEM3 (hydroxymethylbilane synthase): unspecified, classical genetics, media supplemented with Tween 80 PMID:5922535
- SNF1 (AMP-activated serine/threonine-protein kinase catalytic subunit SNF1): reduction of function, classical genetics PMID:8322516; null, classical genetics PMID:19732343
- SIT4 (type 2A-related serine/threonine-protein phosphatase SIT4): null, classical genetics PMID:20347764
- HEM15 (ferrochelatase HEM15): unspecified, classical genetics PMID:7035824
- RPO41 (DNA-directed RNA polymerase): null, large-scale survey PMID:17989363
- RNA1 (GTPase-activating protein RNA1): conditional, classical genetics, permissive temperature (27°C) PMID:31372715
- MST1 (threonine--tRNA ligase MST1): null, large-scale survey PMID:17989363
- ATG36 (Atg36p): null, classical genetics PMID:17146497
- HEM12 (uroporphyrinogen decarboxylase HEM12): unspecified, classical genetics PMID:7035824
- MHR1 (mitochondrial 54S ribosomal protein mL67 MHR1): null, large-scale survey PMID:17989363
- MDM30 (SCF ubiquitin ligase complex subunit MDM30): null, large-scale survey PMID:17989363
- FMP25 (Fmp25p): null, large-scale survey PMID:17989363
- COA1 (Coa1p): null, large-scale survey PMID:17989363
- ARP9 (Arp9p): null, classical genetics PMID:9726966
- YDR133C: null, large-scale survey PMID:17989363
- MEF2 (mitochondrial elongation factor MEF2): null, large-scale survey PMID:17989363
- RIM1 (Rim1p): null, large-scale survey PMID:17989363
- IFM1 (translation initiation factor 2): null, large-scale survey PMID:17989363
- YRB2 (Yrb2p): null, classical genetics PMID:31372715
- HEM1 (5-aminolevulinate synthase): unspecified, classical genetics, heme deficient PMID:7035824
- HEM13 (coproporphyrinogen oxidase): unspecified, classical genetics PMID:2838478; unspecified, classical genetics PMID:7035824
- SUV3 (ATP-dependent RNA helicase SUV3): null, large-scale survey PMID:17989363
- YOX1 (Yox1p): null, large-scale survey PMID:17989363
- FMC1 (Fmc1p): null, large-scale survey PMID:17989363
- WHI2 (Whi2p): null, large-scale survey PMID:17989363
- QCR9 (ubiquinol--cytochrome-c reductase subunit 9): null, large-scale survey PMID:17989363
- MSW1 (tryptophan--tRNA ligase MSW1): null, large-scale survey PMID:17989363
- HEM14 (oxygen-dependent protoporphyrinogen oxidase): unspecified, classical genetics, heme deficient PMID:7035824
- MGM101 (Mgm101p): null, large-scale survey PMID:17989363
- PSY3 (Psy3p): null, classical genetics PMID:17146497
- ARP7 (Arp7p): null, classical genetics PMID:9726966
- EFM3 (protein-lysine N-methyltransferase): null, classical genetics PMID:17146497
- GEP3 (Gep3p): null, large-scale survey PMID:17989363
- RGR1 (Rgr1p): null, classical genetics PMID:19732343
